Organism: Mus musculus
Source: miEAA, miRWalk GO mature

microRNAs (112):
- mmu-let-7b-5p
- mmu-let-7c-5p
- mmu-mir-100
- mmu-miR-103-3p
- mmu-miR-106a-5p
- mmu-miR-106b-5p
- mmu-mir-10a
- mmu-miR-10a-5p
- mmu-miR-122-5p
- mmu-miR-124-3p
- mmu-miR-125b-5p
- mmu-miR-126a-3p
- mmu-miR-126a-5p
- mmu-miR-128-3p
- mmu-miR-130a-3p
- mmu-mir-132
- mmu-miR-132-3p
- mmu-miR-133a-3p
- mmu-miR-133b-3p
- mmu-miR-134-5p
- mmu-miR-135a-5p
- mmu-miR-136-5p
- mmu-mir-137
- mmu-miR-137-3p
- mmu-miR-139-5p
- mmu-miR-140-5p
- mmu-miR-141-3p
- mmu-miR-142a-3p
- mmu-miR-143-3p
- mmu-miR-145a-5p
- mmu-miR-146a-5p
- mmu-miR-149-5p
- mmu-miR-150-5p
- mmu-miR-153-3p
- mmu-miR-155-5p
- mmu-miR-15a-5p
- mmu-miR-16-5p
- mmu-miR-17-5p
- mmu-miR-181a-5p
- mmu-miR-182-5p
- mmu-miR-184-3p
- mmu-miR-18a-5p
- mmu-miR-190a-5p
- mmu-miR-196a-5p
- mmu-miR-199a-3p
- mmu-miR-19b-3p
- mmu-miR-1a-3p
- mmu-miR-200a-3p
- mmu-miR-203-3p
- mmu-miR-204-5p
- mmu-miR-205-5p
- mmu-miR-206-3p
- mmu-miR-208a-3p
- mmu-miR-20a-5p
- mmu-miR-210-3p
- mmu-miR-211-5p
- mmu-miR-217-5p
- mmu-miR-218-5p
- mmu-miR-219a-5p
- mmu-miR-22-3p
- mmu-miR-223-3p
- mmu-miR-23a-3p
- mmu-miR-23b-3p
- mmu-miR-24-3p
- mmu-miR-26a-5p
- mmu-miR-26b-5p
- mmu-miR-27a-3p
- mmu-miR-27b-3p
- mmu-miR-2861
- mmu-miR-296-5p
- mmu-miR-297a-5p
- mmu-miR-298-5p
- mmu-miR-29a-3p
- mmu-miR-29b-3p
- mmu-miR-301b-3p
- mmu-miR-30a-5p
- mmu-miR-30b-5p
- mmu-miR-30c-5p
- mmu-miR-30d-5p
- mmu-miR-30e-5p
- mmu-miR-31-5p
- mmu-miR-320-3p
- mmu-miR-324-3p
- mmu-miR-326-3p
- mmu-miR-338-3p
- mmu-miR-340-5p
- mmu-miR-34a-5p
- mmu-miR-34b-5p
- mmu-miR-34c-5p
- mmu-miR-351-5p
- mmu-miR-362-5p
- mmu-miR-363-3p
- mmu-miR-375-3p
- mmu-miR-425-5p
- mmu-miR-448-3p
- mmu-miR-449a-5p
- mmu-miR-451a
- mmu-miR-455-3p
- mmu-miR-466l-3p
- mmu-miR-470-5p
- mmu-mir-483
- mmu-miR-486a-5p
- mmu-miR-503-5p
- mmu-miR-541-5p
- mmu-miR-696
- mmu-miR-709
- mmu-miR-7578
- mmu-miR-758-3p
- mmu-miR-7b-5p
- mmu-miR-9-5p
- mmu-miR-92a-3p
- mmu-miR-93-5p

microRNA set: GO0045893 positive regulation of transcription dna dependent
